L-glutamine metabolic process
Pseudomonas aeruginosa PAO1, Gene Ontology annotations

The chemical reactions and pathways involving glutamine, 2-amino-4-carbamoylbutanoic acid.

Identifier: GO:0006541
Synonyms: glutamine metabolism
Parent terms: is a proteinogenic amino acid metabolic process
Child terms with annotated genes: L-glutamine catabolic process (1); ammonia assimilation cycle (2); L-glutamine biosynthetic process (8)
Aspect: biological process
Evidence codes: IBA biological aspect of ancestor; IEA electronic annotation

Genes annotated directly (1):
- carB (carbamoyl phosphate synthase large subunit): involved in, IBA

Genes annotated directly: involved in, IEA (13):
PA1307, PA1742, phzE1, PA3459, spuA, PA1214, PA0531, PA2084, carA, PA1729, gltB, PA1638, phzH

Further genes annotated to more specific terms (9):
glnA PA1566 PA2040 PA3356 PA3602 PA5508 PA5522 spuB spuI
